APOMORPHINE HYDROCHLORIDE HEMIHYDRATE
Homo sapiens, DGIdb

Targets (18):
- RUNX1 (RUNX family transcription factor 1): DTC
- APOBEC3G (apolipoprotein B mRNA editing enzyme catalytic subunit 3G): DTC
- IDH1 (isocitrate dehydrogenase (NADP(+)) 1): DTC
- EHMT2 (euchromatic histone lysine methyltransferase 2): DTC
- CBX1 (chromobox 1): DTC
- FEN1 (flap structure-specific endonuclease 1): DTC
- CBFB (core-binding factor subunit beta): DTC
- ATXN2 (ataxin 2): DTC
- KDM4A (lysine demethylase 4A): DTC
- GMNN (geminin DNA replication inhibitor): DTC
- GAA (alpha glucosidase): DTC
- ATAD5 (ATPase family AAA domain containing 5): DTC
- MPI (mannose phosphate isomerase): DTC
- POLI (DNA polymerase iota): DTC
- ADAMTSL4-AS1 (ADAMTSL4 antisense RNA 1): DTC
- PLK1 (polo like kinase 1): DTC
- RAD52 (RAD52 DNA repair protein): DTC
- MAPT (microtubule associated protein tau): DTC
